microRNA set: Resistin as a regulator of inflammation
Species: Homo sapiens
Database: miEAA, miRPathDB WikiPathways mature

microRNAs (37):
hsa-miR-4277 hsa-miR-550a-3p hsa-miR-203a-3p hsa-miR-499b-3p hsa-miR-146a-5p hsa-miR-181b-2-3p hsa-miR-365a-3p hsa-miR-15a-5p hsa-miR-1208 hsa-miR-223-3p hsa-miR-29b-3p hsa-miR-668-3p hsa-miR-125b-5p hsa-miR-146b-5p hsa-miR-155-5p hsa-miR-494-3p hsa-miR-34b-3p hsa-miR-34a-5p hsa-miR-7-5p hsa-miR-143-3p hsa-miR-138-5p hsa-miR-125a-5p hsa-miR-4703-3p hsa-miR-139-5p hsa-miR-196b-5p
hsa-miR-19a-3p hsa-miR-199a-5p hsa-miR-5000-5p hsa-miR-422a hsa-miR-6883-3p hsa-miR-451a hsa-miR-2054 hsa-miR-184 hsa-miR-708-5p hsa-miR-9-3p hsa-miR-499a-3p hsa-miR-126-3p
